North Carolina macular dystrophy
Homo sapiens, Enrichr library Rare Diseases AutoRIF Gene Lists

Set type: genes associated with a disease
Resource: https://amp.pharm.mssm.edu/geneshot/

Genes (101):
- ERG (ETS transcription factor ERG)
- COL8A2 (collagen type VIII alpha 2 chain)
- CHIA (chitinase acidic)
- CASP3 (caspase 3)
- SUMO1 (small ubiquitin like modifier 1)
- TIMP3 (TIMP metallopeptidase inhibitor 3)
- PVR (PVR cell adhesion molecule)
- RAP1B (RAP1B, member of RAS oncogene family)
- HTRA1 (HtrA serine peptidase 1)
- MMP2 (matrix metallopeptidase 2)
- RTCA (RNA 3'-terminal phosphate cyclase)
- RAP1A (RAP1A, member of RAS oncogene family)
- TNMD (tenomodulin)
- IRX1 (iroquois homeobox 1)
- APOE (apolipoprotein E)
- IMPG1 (interphotoreceptor matrix proteoglycan 1)
- CCL2 (C-C motif chemokine ligand 2)
- LIPH (lipase H)
- CASP7 (caspase 7)
- C2 (complement C2)
- ATG10 (autophagy related 10)
- HBA1 (hemoglobin subunit alpha 1)
- CRB1 (crumbs cell polarity complex component 1)
- CR1L (complement C3b/C4b receptor 1 like)
- HEBP1 (heme binding protein 1)
- GLA (galactosidase alpha)
- IRX4 (iroquois homeobox 4)
- ARMS2 (age-related maculopathy susceptibility 2)
- AKT1 (AKT serine/threonine kinase 1)
- CNTF (ciliary neurotrophic factor)
- ABCA1 (ATP binding cassette subfamily A member 1)
- SCT (secretin)
- IL10 (interleukin 10)
- MERTK (MER proto-oncogene, tyrosine kinase)
- C3 (complement C3)
- CETP (cholesteryl ester transfer protein)
- PRDM13 (PR/SET domain 13)
- STAT3 (signal transducer and activator of transcription 3)
- MVK (mevalonate kinase)
- KRT12 (keratin 12)
- NFE2L2 (NFE2 like bZIP transcription factor 2)
- CD59 (CD59 molecule (CD59 blood group))
- CD34 (CD34 molecule)
- ELOVL4 (ELOVL fatty acid elongase 4)
- GAN (gigaxonin)
- TGFBI (transforming growth factor beta induced)
- SRF (serum response factor)
- ABCA4 (ATP binding cassette subfamily A member 4)
- AHR (aryl hydrocarbon receptor)
- LPL (lipoprotein lipase)
- DDT (D-dopachrome tautomerase)
- C5 (complement C5)
- GSK3B (glycogen synthase kinase 3 beta)
- CFB (complement factor B)
- SCX (scleraxis bHLH transcription factor)
- BID (BH3 interacting domain death agonist)
- PRL (prolactin)
- CX3CR1 (C-X3-C motif chemokine receptor 1)
- CASP8 (caspase 8)
- ARC (activity regulated cytoskeleton associated protein)
- CFH (complement factor H)
- CFP (complement factor properdin)
- OCM (oncomodulin)
- BCL2L1 (BCL2 like 1)
- BAX (BCL2 associated X, apoptosis regulator)
- TRIB1 (tribbles pseudokinase 1)
- LCAT (lecithin-cholesterol acyltransferase)
- CCNC (cyclin C)
- CHST6 (carbohydrate sulfotransferase 6)
- AIF1 (allograft inflammatory factor 1)
- KRT3 (keratin 3)
- CIC (capicua transcriptional repressor)
- SQSTM1 (sequestosome 1)
- KCTD10 (potassium channel tetramerization domain containing 10)
- BAD (BCL2 associated agonist of cell death)
- CNNM4 (cyclin and CBS domain divalent metal cation transport mediator 4)
- RHO (rhodopsin)
- VEGFA (vascular endothelial growth factor A)
- MMP9 (matrix metallopeptidase 9)
- NRL (neural retina leucine zipper)
- TLE5 (TLE family member 5, transcriptional modulator)
- FAS (Fas cell surface death receptor)
- CD46 (CD46 molecule)
- CCR3 (C-C motif chemokine receptor 3)
- NOX4 (NADPH oxidase 4)
- CFI (complement factor I)
- RAC1 (Rac family small GTPase 1)
- LIPC (lipase C, hepatic type)
- POLE (DNA polymerase epsilon, catalytic subunit)
- ADAMTS16 (ADAM metallopeptidase with thrombospondin type 1 motif 16)
- CD55 (CD55 molecule (Cromer blood group))
- OPN1LW (opsin 1, long wave sensitive)
- SLC16A8 (solute carrier family 16 member 8)
- TLR3 (toll like receptor 3)
- RPE (ribulose-5-phosphate-3-epimerase)
- TTPA (alpha tocopherol transfer protein)
- GSN (gelsolin)
- TNF (tumor necrosis factor)
- IRX2 (iroquois homeobox 2)
- ABCG1 (ATP binding cassette subfamily G member 1)
- MSTN (myostatin)
